ERB1
Saccharomyces cerevisiae, YeastEnrichr library PPI Hubs BioGRID 2018

Set type: interaction partners of the named gene

Genes (130):
- ACO1 (aconitate hydratase ACO1)
- ARD1 (peptide alpha-N-acetyltransferase complex A subunit ARD1)
- ASK10 (Ask10p)
- ATG1 (serine/threonine protein kinase ATG1)
- BFR1 (Bfr1p)
- BRE5 (Bre5p)
- BRX1 (ribosome biogenesis protein BRX1)
- CBF5 (pseudouridine synthase CBF5)
- CCT6 (chaperonin-containing T-complex subunit CCT6)
- CDC14 (phosphoprotein phosphatase CDC14)
- CIC1 (Cic1p)
- CKA1 (casein kinase 2 catalytic subunit CKA1)
- CKA2 (casein kinase 2 catalytic subunit CKA2)
- CMK1 (calmodulin-dependent protein kinase CMK1)
- CRM1 (exportin CRM1)
- DBP10 (ATP-dependent RNA helicase DBP10)
- DHH1 (DExD/H-box ATP-dependent RNA helicase DHH1)
- DRS1 (putative ATP-dependent RNA helicase)
- DSN1 (MIND complex subunit DSN1)
- EBP2 (Ebp2p)
- EGD2 (Egd2p)
- ELA1 (elongin A)
- ENT5 (Ent5p)
- ERB1 (ribosome biogenesis protein ERB1)
- EXG1 (glucan 1,3-beta-glucosidase)
- FPR4 (peptidylprolyl isomerase FPR4)
- FRK1 (protein kinase FRK1)
- GCN5 (histone acetyltransferase GCN5)
- GLC7 (type 1 serine/threonine-protein phosphatase catalytic subunit GLC7)
- GND1 (phosphogluconate dehydrogenase (decarboxylating) GND1)
- GUS1 (glutamate--tRNA ligase GUS1)
- HAA1 (Haa1p)
- HAS1 (ATP-dependent RNA helicase HAS1)
- HRK1 (putative serine/threonine protein kinase HRK1)
- HTA2 (histone H2A)
- HTZ1 (histone H2AZ)
- HXT7 (hexose transporter HXT7)
- KIN4 (putative serine/threonine protein kinase KIN4)
- LAS1 (rRNA-processing protein LAS1)
- LOC1 (Loc1p)
- MAK11 (Mak11p)
- MAK21 (RNA-binding ribosome biosynthesis protein MAK21)
- MAK5 (ATP-dependent RNA helicase)
- MET6 (5-methyltetrahydropteroyltriglutamate-homocysteine S-methyltransferase)
- MMS22 (Mms22p)
- MRT4 (ribosome assembly factor MRT4)
- MUB1 (MYND-type zinc finger protein MUB1)
- MUS81 (Mus81p)
- NAF1 (RNA-binding snoRNP assembly protein)
- NHP2 (snoRNA-binding protein NHP2)
- NOC2 (mRNA-binding ribosome synthesis protein NOC2)
- NOC3 (Noc3p)
- NOC4 (ribosome biosynthesis protein NOC4)
- NOG1 (putative GTPase NOG1)
- NOG2 (putative GTPase NOG2)
- NOP1 (rRNA methyltransferase NOP1)
- NOP13 (Nop13p)
- NOP15 (rRNA-binding ribosome biosynthesis protein NOP15)
- NOP16 (Nop16p)
- NOP2 (rRNA (cytosine-C5-)-methyltransferase NOP2)
- NOP4 (mRNA-binding ribosome biosynthesis protein NOP4)
- NOP58 (RNA-processing protein NOP58)
- NOP6 (Nop6p)
- NOP7 (mRNA-binding ribosome synthesis protein NOP7)
- NOP9 (RNA-binding RNA processing protein NOP9)
- NSA1 (ribosome biosynthesis protein NSA1)
- NSA2 (rRNA-processing protein NSA2)
- NUG1 (RNA-binding GTPase NUG1)
- ORC1 (origin recognition complex subunit 1)
- PIB2 (Pib2p)
- PKH3 (protein kinase PKH3)
- PRP43 (DEAH-box ATP-dependent RNA helicase PRP43)
- PRT1 (translation initiation factor eIF3 core subunit b)
- PUF2 (Puf2p)
- PUF6 (Puf6p)
- RDN25-1 (25S ribosomal RNA)
- RDN25-2 (25S ribosomal RNA)
- RDN58-1 (5.8S ribosomal RNA)
- RDN58-2 (5.8S ribosomal RNA)
- RGC1 (Rgc1p)
- RIX1 (Rix1p)
- RLP24 (ATPase-activating ribosome biosynthesis protein)
- RLP7 (Rlp7p)
- RPA135 (DNA-directed RNA polymerase I core subunit RPA135)
- RPC82 (DNA-directed RNA polymerase III subunit C82)
- RPF2 (rRNA-binding ribosome biosynthesis protein RPF2)
- RPL20A (60S ribosomal protein eL20 RPL20A)
- RPL3 (60S ribosomal protein uL3 RPL3)
- RPL4A (60S ribosomal protein uL4 RPL4A)
- RRP1 (Rrp1p)
- RRP17 (rRNA-processing protein RRP17)
- RRP5 (Rrp5p)
- RSA4 (Rsa4p)
- RTK1 (putative serine/threonine protein kinase RTK1)
- SAH1 (adenosylhomocysteinase)
- SBP1 (Sbp1p)
- SCS2 (phosphatidylinositol-binding protein SCS2)
- SDA1 (Sda1p)
- SEC53 (phosphomannomutase SEC53)
- SGF29 (Sgf29p)
- SIR2 (NAD-dependent histone deacetylase SIR2)
- SPB4 (ATP-dependent RNA helicase SPB4)
- SPT16 (chromatin-remodeling protein SPT16)
- SPT7 (SAGA histone acetyltransferase complex subunit SPT7)
- SSB1 (Hsp70 family ATPase SSB1)
- SSB2 (Hsp70 family ATPase SSB2)
- SSF1 (rRNA-binding ribosome biosynthesis protein)
- SSN3 (cyclin-dependent serine/threonine protein kinase SSN3)
- SSQ1 (Hsp70 family ATPase SSQ1)
- STE20 (mitogen-activated protein kinase kinase kinase kinase STE20)
- SWE1 (tyrosine protein kinase SWE1)
- TAF5 (chromatin modification protein)
- THI21 (bifunctional hydroxymethylpyrimidine kinase/phosphomethylpyrimidine kinase)
- TIF6 (translation initiation factor 6)
- TOM1 (E3 ubiquitin-protein ligase TOM1)
- TRM112 (RNA methylation protein TRM112)
- UBC9 (E2 SUMO-conjugating protein UBC9)
- UBP1 (ubiquitin-specific protease UBP1)
- UBP3 (mRNA-binding ubiquitin-specific protease UBP3)
- UBR2 (putative ubiquitin-protein ligase UBR2)
- ULP2 (SUMO protease ULP2)
- URB1 (Urb1p)
- UTP15 (snoRNA-binding rRNA-processing protein UTP15)
- VAM6 (Vam6p)
- YCK1 (serine/threonine protein kinase YCK1)
- YHR138C (uncharacterized protein)
- YMR1 (phosphatidylinositol-3-phosphatase YMR1)
- YTA7 (chromatin segregase YTA7)
- YTM1 (Ytm1p)
- YVH1 (tyrosine protein phosphatase YVH1)
